# cholecystokinin receptor activity (GO:0004951)

Organism: Mus musculus
Source: miEAA, GO Annotations indirect mature

microRNAs (1):
mmu-miR-223-3p
